cholesterol biosynthetic pathway
Rattus norvegicus, Rat Genome Database Pathway Ontology annotations

Those metabolic reactions involved in the synthesis of cholesterol, an essential sterol component of mammalian cell membrane. Cholesterol is the precursor of all steroid hormones.

Identifier: PW:0000454
Parent terms: is a steroid biosynthetic pathway; is a cholesterol metabolic pathway
Evidence codes: IDA direct assay; IMP mutant phenotype; ISO sequence orthology

Genes annotated directly (18):
- Acat2 (acetyl-CoA acetyltransferase 2): ISO from SMPDB; ISO PMID:16876788
- Cyp51 (cytochrome P450, family 51): IDA PMID:7581240; ISO from SMPDB; ISO PMID:12668600; 1 more
- Dhcr24 (24-dehydrocholesterol reductase): ISO from SMPDB; ISO PMID:12668600; ISO PMID:16876788
- Dhcr7 (7-dehydrocholesterol reductase): IMP PMID:9831636; ISO PMID:12668600; ISO PMID:16876788
- Ebp (EBP, cholestenol delta-isomerase): ISO from SMPDB; ISO PMID:12668600; ISO PMID:16876788
- Fdft1 (farnesyl diphosphate farnesyl transferase 1): IMP PMID:16440058; ISO from SMPDB; ISO PMID:16876788
- Fdps (farnesyl diphosphate synthase): ISO from SMPDB; ISO PMID:16876788
- Hmgcr (3-hydroxy-3-methylglutaryl-CoA reductase): ISO from SMPDB; ISO PMID:16876788
- Hmgcs1 (3-hydroxy-3-methylglutaryl-CoA synthase 1): ISO from SMPDB; ISO PMID:16876788
- Idi1 (isopentenyl-diphosphate delta isomerase 1): ISO from SMPDB; ISO PMID:16876788
- Lbr (lamin B receptor): ISO PMID:12668600; ISO PMID:16876788
- Lss (lanosterol synthase): IDA PMID:1429550; IMP PMID:16440058; ISO from SMPDB; 1 more
- Mvd (mevalonate diphosphate decarboxylase): ISO from SMPDB; ISO PMID:16876788
- Mvk (mevalonate kinase): ISO from SMPDB; ISO PMID:16876788
- Nsdhl (NAD(P) dependent 3-beta-hydroxysteroid dehydrogenase NSDHL): ISO from SMPDB; ISO PMID:12668600; ISO PMID:16876788
- Pmvk (phosphomevalonate kinase): ISO from SMPDB; ISO PMID:16876788
- Sc5d (sterol-C5-desaturase): IDA PMID:7961720; ISO from SMPDB; ISO PMID:12668600; 1 more
- Sqle (squalene epoxidase): ISO from SMPDB; ISO PMID:16876788

Genes annotated directly: ISO from SMPDB (6):
Ggps1, Hsd17b7, Lipa, Msmo1, Soat1, Tm7sf2
